Organism: Rattus norvegicus
Source: Gene Ontology annotations
Aspect: molecular function
Evidence codes: IEA electronic annotation; ISO sequence orthology

Genes annotated directly (7):
- Plp2 (proteolipid protein 2): enables, ISO
- Ackr1: enables, IEA
- Fgf2 (fibroblast growth factor 2): enables, IEA; ISO
- Ackr4: enables, IEA
- Ackr3: enables, IEA
- Cxcr3: enables, IEA; ISO
- Pdpn (podoplanin): enables, ISO

Further genes annotated to more specific terms (26):
A2m, Ackr2, Ackr5, Ccr1, Ccr10, Ccr1l1, Ccr2, Ccr3, Ccr5, Ccr6, Ccr7, Ccr8, Ccr9, Ccrl2, Cx3cr1, Cxcr1, Cxcr2, Cxcr4, Cxcr5, Cxcr6, Hmgb1, Itga4, Itgav, Itgb1, Itgb3,
Zfp36

GO term: chemokine binding
Binding to a chemokine. Chemokines are a family of small chemotactic cytokines; their name is derived from their ability to induce directed chemotaxis in nearby responsive cells. All chemokines possess a number of conserved cysteine residues involved in intramolecular disulfide bond formation. Some chemokines are considered pro-inflammatory and can be induced during an immune response to recruit cells of the immune system to a site of infection, while others are considered homeostatic and are involved in controlling the migration of cells during normal processes of tissue maintenance or development. Chemokines are found in all vertebrates, some viruses and some bacteria.
Identifier: GO:0019956
Parent terms: is a cytokine binding
Child terms with annotated genes: C-C chemokine binding (22); C-X-C chemokine binding (8); C-X3-C chemokine binding (5)
